Organism: Caenorhabditis elegans
Source: WormEnrichr library GO Cellular Component AutoRIF
Set type: genes linked to the term through PubMed papers that mention both

Genes (102):
- daf-19 (RFX-like transcription factor daf-19)
- dhc-1 (Dynein heavy chain, cytoplasmic)
- unc-6 (Netrin unc-6)
- nsy-1 (Mitogen-activated protein kinase kinase kinase nsy-1;mitogen-activated protein kinase kinase kinase)
- kap-1 (Kinesin-associated protein)
- klp-11 (Kinesin-like protein)
- gcy-36 (Soluble guanylate cyclase gcy-36)
- dyf-1 (Tetratricopeptide repeat protein 30 homolog)
- bicd-1 (Protein bicaudal D homolog)
- klp-17 (Kinesin motor domain-containing protein)
- lin-5 (Spindle apparatus protein lin-5)
- ykt-6 (synaptobrevin family protein)
- spd-2 (Spindle-defective protein 2)
- lig-4 (DNA ligase IV)
- blos-8 (BLOC-1-related complex subunit 7)
- klp-6 (Kinesin-like protein)
- bub-1 (Mitotic checkpoint serine/threonine-protein kinase bub-1)
- hal-3 (uncharacterized protein)
- dylt-1 (DYnein Light chain (Tctex type))
- slt-1 (Slit homolog 1 protein)
- smo-1 (Small ubiquitin-related modifier)
- dnc-5 (Dynactin subunit 5)
- tcc-1 (Ribosome-binding protein 1)
- rsa-2 (Regulator of spindle assembly protein 2)
- blos-9 (BLOC-1-related complex subunit 8 homolog)
- sax-3 (Protein sax-3)
- air-1 (Aurora kinase)
- unc-51 (Serine/threonine-protein kinase unc-51)
- zen-4 (Kinesin-like protein)
- osm-3 (Osmotic avoidance abnormal protein 3)
- tir-1 (ADP-ribosyl cyclase/cyclic ADP-ribose hydrolase;NAD(+) hydrolase tir-1;Sterile alpha and TIR motif-containing protein 1)
- tpxl-1 (TPX2 domain-containing protein)
- ocr-2 (Ion transport domain-containing protein)
- unc-40 (Netrin receptor unc-40)
- mig-15 (Serine/threonine-protein kinase mig-15)
- pct-1 (Cyclin-dependent kinase 17)
- goa-1 (Guanine nucleotide-binding protein G(o) subunit alpha)
- unc-76 (MitMem_reg domain-containing protein;UNC-76)
- klp-16 (Kinesin motor domain-containing protein)
- daf-10 (Intraflagellar transport protein 122 homolog)
- gpr-1 (G-protein regulator 1)
- blos-1 (Biogenesis of lysosome-related organelles complex 1 subunit 1)
- osm-5 (Intraflagellar transport protein 88 homolog)
- cyy-1 (Cyclin-Y)
- unc-43 (Calcium/calmodulin-dependent protein kinase II association-domain domain-containing protein;Calcium/calmodulin-dependent protein kinase type II)
- snb-1 (Synaptobrevin-1)
- apl-1 (Amyloid-beta-like protein)
- pkc-3 (Protein kinase C-like 3)
- erm-1 (Moesin/ezrin/radixin homolog 1)
- unc-33 (Amidohydrolase-related domain-containing protein;Protein unc-33)
- che-3 (Cytoplasmic dynein 2 heavy chain 1)
- air-2 (Aurora/IPL1-related protein kinase 2)
- dnc-1 (Dynactin subunit 1;Dynein associated protein domain-containing protein)
- klp-18 (Kinesin motor domain-containing protein)
- snpn-1 (SNAPIN protein homolog)
- npr-1 (Neuropeptide receptor npr-1)
- xbx-1 (Cytoplasmic dynein 2 light intermediate chain 1)
- rab-10 (Ras-related protein Rab-10)
- mesp-1 (MEiotic SPindle)
- wve-1 (WH2 domain-containing protein;Wiskott-Aldrich syndrome protein family member)
- dli-1 (Dynein light intermediate chain)
- tac-1 (Transforming acid coiled-coil-containing protein 1)
- klp-15 (Kinesin motor domain-containing protein)
- klp-20 (Kinesin-like protein klp-20)
- klc-1 (Kinesin light chain)
- vab-8 (Kinesin-like protein vab-8)
- unc-116 (Kinesin heavy chain)
- F46C5.9 (WD_REPEATS_REGION domain-containing protein)
- che-2 (WD_REPEATS_REGION domain-containing protein)
- unc-14 (RUN domain-containing protein)
- che-10 (Rootletin)
- klc-2 (Kinesin light chain)
- gcy-35 (Guanylate cyclase domain-containing protein;Soluble guanylate cyclase gcy-35)
- kca-1 (Kinesin Cargo Adaptor)
- blos-2 (Biogenesis of lysosome-related organelles complex 1 subunit 2)
- cdk-5 (Cyclin-dependent-like kinase 5)
- rsa-1 (Serine/threonine-protein phosphatase 2A regulatory subunit rsa-1)
- sam-4 (BLOC-1-related complex subunit 5)
- unc-16 (JNK-interacting protein)
- let-23 (Receptor tyrosine-protein kinase let-23;receptor protein-tyrosine kinase)
- kxd-1 (KxDL domain-containing protein)
- spd-5 (Spindle-defective protein 5)
- unc-5 (Netrin receptor unc-5)
- zyg-9 (Zygote defective protein 9)
- che-11 (WD_REPEATS_REGION domain-containing protein)
- klp-7 (Kinesin-like protein)
- dma-1 (LRRCT domain-containing protein)
- unc-83 (KASH domain-containing protein;Nuclear migration protein unc-83)
- osm-9 (Ion transport domain-containing protein)
- klp-19 (Kinesin-like protein klp-19)
- odr-4 (Odorant response abnormal protein 4)
- dyrb-1 (Dynein light chain roadblock)
- dnc-6 (Dynactin subunit 6)
- unc-84 (Nuclear migration and anchoring protein unc-84)
- sql-1 (GRIP domain-containing protein)
- gei-17 (E3 SUMO-protein ligase gei-17)
- arl-8 (ADP-ribosylation factor-like protein 8B)
- klp-3 (Kinesin-like protein;Kinesin-like protein klp-3)
- dhc-3 (Dynein Heavy Chain)
- unc-73 (CRAL-TRIO domain-containing protein;DH domain-containing protein;Rho guanine nucleotide exchange factor 26;Triple functional domain protein)
- ajm-1 (Apical junction molecule;Apical junction molecule ajm-1)
- cgh-1 (ATP-dependent RNA helicase cgh-1)

Set: kinesin complex (GO:0005871)
